Gene set: dserine
Species: Homo sapiens
Database: Harmonizome dataset GeneRIF Biological Term Annotations
Set type: biological term
Association: gene-biological term associations from literature-supported statements describing functions of genes
Measurement: association by literature curation

Genes (11):
DAO, DAOA, DISC1, PICK1, EPHB3, SRR, FBXO22, GRIN1, SOD1, GRIN3A, SDS
